AT3G60490 binding targets
Arabidopsis thaliana, Plant Cistrome DAP-seq (O'Malley et al. 2016)

Family: AP2EREBP
Product: Integrase-type DNA-binding superfamily protein
GEO sample: GSM1925030
Assay: DAP-seq on native, methylated leaf genomic DNA
Peaks: 867
Target rule: peak summit from 1,000 bp upstream to 200 bp downstream of the gene start

Genes with a peak near their start (312):
ABCB1, ABCG5, ABR1, ACD1-LIKE, ACO1, ADK1, ADS2, ADT1, AGL14, AGP18, ALMT9, AT1G01230, AT1G03020, AT1G03022, AT1G04200, AT1G04684, AT1G05860, AT1G06148, AT1G06640, AT1G08005, AT1G11550, AT1G11560, AT1G11785, AT1G12440, AT1G13930,
AT1G15825, AT1G15830, AT1G16520, AT1G16680, AT1G19960, AT1G21790, AT1G22065, AT1G25320, AT1G26640, AT1G26650, AT1G27150, AT1G29470, AT1G49280, AT1G49390, AT1G55090, AT1G55365, AT1G60525, AT1G62330, AT1G69080, AT1G72170, AT1G73750, AT1G76185, AT1G76380, AT1G78060, AT1G78070,
AT1G78560, AT1G79660, AT2G01010, AT2G01023, AT2G04280, AT2G05590, AT2G05645, AT2G07687, AT2G16750, AT2G17280, AT2G20635, AT2G20780, AT2G20784, AT2G22280, AT2G22900, AT2G24340, AT2G24615, AT2G30680, AT2G33051, AT2G34050, AT2G34060, AT2G34970, AT2G36130, AT2G40200, AT2G42170,
AT2G42320, AT2G45161, AT2G46520, AT2G46535, AT2G47610, AT3G02740, AT3G04040, AT3G04140, AT3G04890, AT3G08890, AT3G11591, AT3G13500, AT3G13840, AT3G14320, AT3G17400, AT3G17920, AT3G18870, AT3G18880, AT3G19370, AT3G24840, AT3G26930, AT3G26950, AT3G27025, AT3G29240, AT3G49230,
AT3G50682, AT3G52285, AT3G53820, AT3G54940, AT3G55680, AT3G57780, AT3G59052, AT3G60897, AT3G62620, AT4G00467, AT4G01400, AT4G01410, AT4G07965, AT4G08555, AT4G09560, AT4G10030, AT4G10270, AT4G11876, AT4G12890, AT4G13110, AT4G14290, AT4G14300, AT4G14320, AT4G14330, AT4G14530,
AT4G18030, AT4G19410, AT4G20210, AT4G20220, AT4G20840, AT4G21740, AT4G22265, AT4G22290, AT4G25660, AT4G27560, AT4G27720, AT4G28920, AT4G28930, AT4G31441, AT4G34480, AT4G36510, AT4G38260, AT4G39810, AT4G39838, AT5G01970, AT5G02450, AT5G03030, AT5G04170, AT5G05180, AT5G05190,
AT5G06440, AT5G08390, AT5G13030, AT5G15750, AT5G20160, AT5G20225, AT5G22490, AT5G26740, AT5G28442, AT5G35870, AT5G35960, AT5G38720, AT5G38730, AT5G39410, AT5G40540, AT5G41450, AT5G41460, AT5G43410, AT5G48020, AT5G49110, AT5G49138, AT5G50020, AT5G54970, AT5G58000, AT5G58100,
AT5G61412, AT5G63410, AT5G65860, ATB' GAMMA, ATCHR12, ATG8E, ATK2, AXS2, BCA5, BGAL3, BGLU9, bHLH093, BSK10, BSK7, BUBR1, CAK4, CAT5, CCD7, CDC48C, CDI, CESA1, CESA2, CEV1, CNGC15, COB,
CPK16, CSI1, cycp3;1, CYP96A5, DEAR3, DPA4, DRT102, EDA3, EMB3135, EML3, ENODL19, ERD3, ERF11, EXPA12, EXPB3, FBW2, FLA13, FLA15, G6PD5, GALS1, GAUT1, GH9A1, GH9B18, GH9B7, GH9B8,
GIK, GONST2, GOS12, GPDHC1, GSTU6, HPR3, HSFA3, IQD3, KEA4, LBD9, LCR31, LGT9, LHCB6, LRS1, MCT2, MED9, MEE31, MPK20, MSR1, MSR2, MTHFR2, MTO3, MUR3, MYB25, NCRK,
NDF5, NDL2, NF-YB3, NG1, NP3, NRS/ER, OEP16-1, OPR1, OPT4, OVA5, P58IPK, PAO3, PAP8, PAPS3, PAT2, PDC3, PDF1.5, PERK7, Phox1, PIA1, PIP1;4, PME38, POM1, PRA8, PUB43,
PYL7, RABH1d, RAD23A, RAD23B, RAP2.10, RAP2.6, RAS1, RCAR1, RHM1, RIBA2, RKP, RLK902, ROC3, RPE, RSZ22, RTNLB13, RWA2, SAP7, SFGH, sks15, sks5, SKS6, SPL1, SPL12, SRF8,
SUVR4, TAF12, TBL23, TOR, TPR3, TRM4, TRXF1, U2.2, UBL5, XIB, XT2, ZWI
